microRNA set: Tmem44
Species: Mus musculus
Database: miEAA, miRTarBase mature

microRNAs (3):
- mmu-miR-298-5p
- mmu-miR-101c
- mmu-miR-709
